Relations of Homo sapiens RASGRP1 in curated interaction databases, through Pathway Commons

RASGRP1 interacts with ABCB8 (BioGRID) [PMID 22939629]; APEX1 (BioGRID) [PMID 28986522]; CEP164 (BioGRID) [PMID 35271311]; DGKZ (BioGRID/HPRD) [PMID 11257115]; FMR1 (IntAct) [PMID 31413325]; HRAS (HPRD) [PMID 9582122]; HSPA4L (BioGRID) [PMID 35271311]; PPM1B (IntAct/BioGRID) [PMID 17353931]; RAB3D (BioGRID) [PMID 35271311]; VHL (IntAct/BioGRID) [PMID 17353931].
RASGRP1 is in a complex with DGKZ (CORUM) [PMID 11257115]; HRAS (CORUM) [PMID 11257115].